microRNA set: OLIG2
Species: Homo sapiens
Database: miEAA, NPInter mature

microRNAs (7):
hsa-miR-1912-3p, hsa-miR-296-3p, hsa-miR-3201, hsa-miR-4277, hsa-miR-488-3p, hsa-miR-509-3p, hsa-miR-663b
